# contractures, pterygia, and spondylocarpotarsal fusion syndrome 1B

Organism: Caenorhabditis elegans
Source: Alliance of Genome Resources disease annotations
Evidence codes: IEA electronic annotation

A contractures, pterygia, and spondylocarpotarsal fusion syndrome that is characterized by contractures of proximal and distal joints, pterygia involving the neck, elbows, fingers, and/or knees, and variable vertebral, carpal, and tarsal fusions and that has material basis in compound heterozygous mutation in the MYH3 gene on chromosome 17p13.

Associated genes (5):
- unc-54 (Myosin-4): implicated via orthology, IEA based on MYH3 (Hsa)
- myo-3 (Myosin-3): implicated via orthology, IEA based on MYH3 (Hsa)
- myo-5 (MYOsin heavy chain structural genes): implicated via orthology, IEA based on MYH3 (Hsa)
- myo-2 (Myosin-2): implicated via orthology, IEA based on MYH3 (Hsa)
- myo-1 (Myosin-1): implicated via orthology, IEA based on MYH3 (Hsa)

Identifier: DOID:0081322
Synonyms: Autosomal recessive multiple pterygium syndrome; contractures, pterygia, and variable skeletal fusions syndrome 1B; CPSFS1B; CPSKF1B
Parent terms: is a autosomal recessive disease; is a contractures, pterygia, and spondylocarpotarsal fusion syndrome
